mitochondrial ribosomal proteins
Homo sapiens, Enrichr library Enrichr Users Contributed Lists 2020

Set type: gene lists contributed by users
Resource: https://maayanlab.cloud/Enrichr

Genes (27):
- MRPL1 (mitochondrial ribosomal protein L1)
- MRPL12 (mitochondrial ribosomal protein L12)
- MRPL13 (mitochondrial ribosomal protein L13)
- MRPL16 (mitochondrial ribosomal protein L16)
- MRPL18 (mitochondrial ribosomal protein L18)
- MRPL19 (mitochondrial ribosomal protein L19)
- MRPL21 (mitochondrial ribosomal protein L21)
- MRPL22 (mitochondrial ribosomal protein L22)
- MRPL27 (mitochondrial ribosomal protein L27)
- MRPL28 (mitochondrial ribosomal protein L28)
- MRPL3 (mitochondrial ribosomal protein L3)
- MRPL35 (mitochondrial ribosomal protein L35)
- MRPL37 (mitochondrial ribosomal protein L37)
- MRPL38 (mitochondrial ribosomal protein L38)
- MRPL42 (mitochondrial ribosomal protein L42)
- MRPL54 (mitochondrial ribosomal protein L54)
- MRPL57 (mitochondrial ribosomal protein L57)
- MRPL9 (mitochondrial ribosomal protein L9)
- MRPS10 (mitochondrial ribosomal protein S10)
- MRPS24 (mitochondrial ribosomal protein S24)
- MRPS26 (mitochondrial ribosomal protein S26)
- MRPS28 (mitochondrial ribosomal protein S28)
- MRPS31 (mitochondrial ribosomal protein S31)
- MRPS34 (mitochondrial ribosomal protein S34)
- MRPS35 (mitochondrial ribosomal protein S35)
- MRPS7 (mitochondrial ribosomal protein S7)
- MRPS9 (mitochondrial ribosomal protein S9)
